Gene set: B-WICH complex positively regulates rRNA expression
Species: Homo sapiens
Database: Harmonizome dataset Reactome Pathways 2024
Link: https://reactome.org/PathwayBrowser/#/R-HSA-5250924
Set type: pathway
Association: protein-pathway associations from curated pathways
Measurement: association by literature curation

Genes (59):
ACTB, BAZ1B, DDX21, DEK, EP300, ERCC6, GSK3B, H2AB1, H2AC14, H2AC18, H2AC20, H2AC4, H2AC6, H2AC7, H2AJ, H2AX, H2AZ2, H2BC1, H2BC11, H2BC12, H2BC12L, H2BC13, H2BC14, H2BC15, H2BC17,
H2BC21, H2BC26, H2BC3, H2BC4, H2BC5, H2BC9, H3-3A, H3C15, H3C8, H4C1, KAT2A, KAT2B, MYBBP1A, MYO1C, POLR1A, POLR1B, POLR1C, POLR1D, POLR1E, POLR1F, POLR1G, POLR1H, POLR2E, POLR2F, POLR2H,
POLR2K, POLR2L, SF3B1, SMARCA5, TAF1A, TAF1B, TAF1C, TAF1D, TBP
